GO term: bicarbonate binding
Species: Escherichia coli K-12
Database: Gene Ontology annotations
Description: Binding to bicarbonate ions (CHO3-).
Identifier: GO:0071890
Synonyms: CHO3- ion binding binding; hydrogencarbonate binding
Parent terms: is a anion binding
Aspect: molecular function
Evidence codes: IDA direct assay

Genes annotated directly (2):
- cfa (cyclopropane fatty acyl phospholipid synthase): enables, IDA PMID:30057024
- menB (1,4-dihydroxy-2-naphthoyl-CoA synthase): enables, IDA PMID:20643650
